GO term: TORC2 complex binding
Species: Mus musculus
Database: Gene Ontology annotations
Description: Binding to a TORC2 complex.
Identifier: GO:1904841
Synonyms: rapamycin and nutrient-insensitive TOR complex binding; TOR complex 2 binding; TORC 2 complex binding; TORC2 binding
Parent terms: is a protein-containing complex binding
Aspect: molecular function
Evidence codes: IDA direct assay; IEA electronic annotation; ISO sequence orthology; ISS sequence or structural similarity

Genes annotated directly (5):
- Sirt6 (sirtuin 6): enables, IDA PMID:31442424
- Akt1 (Akt serine/threonine kinase 1): enables, IEA; ISO
- Armh4 (armadillo-like helical domain containing 4): enables, IDA PMID:25418727
- Rpl23a (ribosomal protein L23A): enables, IDA PMID:21045808
- Nckap1l (NCK associated protein 1 like): enables, ISS; IEA; ISO
